Transcription factor: PRMT3 (protein arginine methyltransferase 3)
Species: Homo sapiens
Database: ChEA3 tissue library, liver
Content: genes co-expressed with the factor in samples of this tissue

Co-expressed genes (300):
BUB1, NEIL3, POLE2, KIF20B, FBXO5, CENPK, PARPBP, H2BC15, OPA1, TAF1B, VRK1, DHFRP1, CENPU, RFC3, COPS3, ORC1, FANCB, LRR1, KIF18A, H4C5, AGPAT5, HAUS6, PLK4, WDR76, BLM,
TTK, H2BC26, RFESD, ZWILCH, ESCO2, POLQ, SUV39H2, XK, PHF6, H4C11, EXO1, RBL1, GTF2H3, RP11-173G21.1, HMMR, RAD51AP1, MCM10, DBF4, CEP57L1, TGS1, H2BC8, PPAT, CEP76, H2BC14, ERI1,
H2BC9, SACK1A, CLC, SGO2, GINS1, NPAT, SENP1, KNL1, WDHD1, ARMC8, MIS18BP1, AC004381.6, MTBP, POLE3, H2BC12, NCAPG, HELLS, IPO11, LIN54, H2BC27P, H1-3, HLTF, MED21, BRCA2, GMPS,
ANKRD27, KIF11, CKAP2, KBTBD8, H3C11, H2AC21, CDC45, XPO4, STIL, PCLAF, ASF1A, KIF15, DCLRE1B, DPY19L2P1, GAPVD1, CENPE, FANCI, NDC80, CTAGE9, MFHAS1, MTFR2, GCSAML, DLGAP5, BORA, RRM2,
DDIAS, AUNIP, SHCBP1, ATP6V0A2, TFRC, ARHGAP11A, SMC2, BRCA1, DHX9, KIAA1586, H1-5, ZGRF1, H1-2, DNAJC6, ANK1, TAS2R43, G2E3, NBAS, TAFA2, AMMECR1, DSCC1, H4C9, CCNA2, RP11-203L2.3, NUP62CL,
SEC22C, H4C8, TMX1, ASPM, MCM4, KIF14, HK1, TICRR, G3BP1, KIF24, CCDC144CP, H4C1, CLCN4, USP24, H2BC12L, ANAPC1, ANKRD18B, U91328.2, CDCA2, RFWD3, DEPDC1, NCBP1, DTL, NCAPH, HBBP1,
RHAG, H1-4, TMPO, CENPF, CCP110, CIP2A, MSH2, PCNA, UBAC1, LXN, MMS22L, ZNF8-ERVK3-1, DCUN1D1, GART, IARS1, ABCC4, MOB1B, BMP2K, KNTC1, KNSTRN, H2BC10, FIRRM, CDK1, JARID2, KIF5A,
HEATR1, EPB41, RNGTT, TAL1, ATP11B, GYPB, MZT1, ASIC4, GINS2, EZH2, HBS1L, TRIM59, RP11-253M7.3, RAD51, CPSF2, USP15, GAD1, TAF4B, DNM1L, ZNF530, CDC27, SPATA9, NAA15, DMC1, GSTCD,
SPTA1, GINS3, NDC1, CENPI, SRSF10, CDC25A, TXNDC16, H2BC7, SNX18P7, ABCE1, STAM, TOP2A, EPRS1, PDSS1P1, PIP5K1B, HJURP, LBR, CCNB2, SLC25A21, PRG3, TMPPE, CHUK, NDUFAF4P4, HASPIN, NUDT21,
DCP2, RFC4, ST8SIA6, SLC30A6, ERFE, RP11-10L12.2, CENPQ, NFE2, RAD18, SASS6, KCTD9P1, PIGHP1, RUMY2, NUF2, XPO1, RP11-381E24.4, NUSAP1, CRYBA4, SP4, RAD51B, CDC7, H4C14, SPTB, BTK, RP11-642D6.1,
RP11-454F8.2, H3C12, PRG2, SLC25A37, SMC4, DPY19L2, UBA2, RPSAP13, ZNF451, AFG2A, ITGA4, UROS, RPL4, LIN9, SYCP2L, H3C7, DEK, RPL14P1, INTS13, SBNO1, CLCN3, HAUS1, SIGLEC6, OGFOD1, KIF23,
DIAPH3, KCNH2, YOD1, RSL24D1P8, SLC9B1, EXOSC9, RP11-381E24.1, H2BC6, ADD2, MCM6, RACGAP1, H3C4, TRDMT1, IFT80, MCM7, RNF144A, RNF6, H2BC17, H2BC3, WDR12, SUPT16H, EPS15, H4C6, MRPL42, NEDD1
